Organism: Mus musculus
Source: CellMarker 2.0
Tissue: Extra-embryonic mesoderm
Condition: normal

Marker genes (4):
- Bmp4 (bone morphogenetic protein 4): experiment (PMID 31086336)
- Focf1: experiment (PMID 31086336)
- Plagl1 (pleiomorphic adenoma gene-like 1): experiment (PMID 31086336)
- Runx1 (runt related transcription factor 1): experiment (PMID 33420489)

Cell type: Extra-embryonic mesodermal cell, Extra-embryonic mesoderm
Papers: Molecular recording of mammalian embryogenesis. Nature 2019 (PMID 31086336) | The T-box transcription factor Eomesodermin governs haemogenic competence of yolk sac mesodermal progenitors. Nature cell biology 2021 (PMID 33420489)
